Kinase: TNK2 (tyrosine kinase non receptor 2)
Species: Homo sapiens
Database: KEA3, PhosphoSitePlus 2021 library
Content: substrates from PhosphoSitePlus

Substrates (6):
AR H4C1 KDM3A TNK2 WAS WWOX
